GO term: spongiotrophoblast layer development
Species: Mus musculus
Database: Gene Ontology annotations
Description: The process in which the spongiotrophoblast layer of the placenta progresses from its formation to its mature state.
Identifier: GO:0060712
Parent terms: is a tissue development; is a animal gross anatomical part developmental process; part of embryonic placenta development
Child terms with annotated genes: spongiotrophoblast differentiation (4); glycogen cell differentiation involved in embryonic placenta development (1); spongiotrophoblast layer developmental growth (3)
Aspect: biological process
Evidence codes: IEA electronic annotation; IMP mutant phenotype

Genes annotated directly (8):
- Adm (adrenomedullin): acts upstream of or within, IMP (results in development of extraembryonic component) PMID:16981008
- Ascl2 (achaete-scute family bHLH transcription factor 2): involved in, IEA
- Birc6 (baculoviral IAP repeat-containing 6): acts upstream of or within, IMP (results in development of extraembryonic component) PMID:15485903
- Cited1 (Cbp/p300-interacting transactivator with Glu/Asp-rich carboxy-terminal domain 1): acts upstream of or within, IMP (results in development of extraembryonic component) PMID:14673158
- Fbxw8 (F-box and WD-40 domain protein 8): acts upstream of or within, IMP (results in development of extraembryonic component) PMID:16880526
- Senp2 (SUMO/sentrin specific peptidase 2): acts upstream of or within, IMP (results in development of extraembryonic component) PMID:19090619
- Zfat (zinc finger and AT hook domain containing): acts upstream of or within, IMP (results in development of blood island) PMID:20660741
- Zfp36l1 (zinc finger protein 36, C3H type-like 1): acts upstream of or within, IMP PMID:15226444

Further genes annotated to more specific terms (7):
- Plac1 (placental specific protein 1)
- Hectd1 (HECT domain E3 ubiquitin protein ligase 1)
- Igf2 (insulin-like growth factor 2)
- Gjb5 (gap junction protein, beta 5)
- Lif (leukemia inhibitory factor)
- Tex19.1 (testis expressed gene 19.1)
- Akt1 (Akt serine/threonine kinase 1)
